Organism: Homo sapiens
Source: Probes & Drugs

Targets (4):
- CYP2B6 (cytochrome P450 family 2 subfamily B member 6): biochemical pActivity 4.37
- CYP2D6 (cytochrome P450 family 2 subfamily D member 6 (gene/pseudogene)): biochemical pActivity 4.03
- CYP3A4 (cytochrome P450 family 3 subfamily A member 4): biochemical pActivity 5.25
- IDO1 (indoleamine 2,3-dioxygenase 1): biochemical pActivity 7.38; cellular pActivity 6.66

Compound: NLG-1486
